corticotropin receptor activity
Macaca mulatta, Gene Ontology annotations

Combining with corticotropin to initiate a change in cell activity.

Identifier: GO:0004978
Synonyms: ACTH receptor activity; adrenocorticotropic hormone receptor activity; adrenocorticotropin receptor activity
Parent terms: is a melanocortin receptor activity; is a neuropeptide receptor activity
Aspect: molecular function
Evidence codes: IEA electronic annotation

Genes annotated directly (3):
- A0A1I7Q488: enables, IEA
- MC3R (melanocortin 3 receptor): enables, IEA
- MC4R (melanocortin 4 receptor): enables, IEA
